Leydig Cell Tumor
Homo sapiens, Harmonizome dataset CTD Gene-Disease Associations

Link: http://ctdbase.org/detail.go?type=disease&acc=MESH:D007984
Set type: disease
Association: gene-disease associations by manual literature curation
Measurement: association by literature curation

Genes (15):
LHCGR LHB PRL SLC27A1 GSTM2 ADIPOQ HSPB1 NPM1 SRD5A1 MSMO1 HSPA5 ABCC2 HSD11B2 DUSP6 GADD45B
